# Prostate_Zhao10_1841genes

Organism: Homo sapiens
Source: GeneSigDB
Tissue: Prostate
Study organism: Human
Platform: Custom cDNA Array
Source paper: PMID 20386565, TableS11

Table S1. Top scoring pairs for classification of the primary prostate tumors and distant metastases (DM)

Genes (634):
ALDH3A2, SWAP70, RFC4, ERF, RHOQ, RRM1, TCF25, FLNA, HNRNPDL, DEFA1B, SRP14, CREM, COMMD4, SERPINA4, EBP, PTK2B, LRP1, PCBP2, HSPA1B, ETHE1, ADIRF, MAGED2, DDAH2, PTP4A1, EIF4A1,
RNASE1, CRKL, ATXN2L, FBLN1, PRRC1, HMG20B, SH3BGRL, PHLDB1, TBL1X, CAD, MSMO1, PRMT1, B4GALT2, AGL, RPS7, PRKCI, MSL1, SUPT20H, RAB31, DIAPH1, PPP1CC, UBE3A, CELF1, B4GALT1, ABHD2,
SLC39A14, XPO6, MGA, NDUFA7, PPID, F13A1, LY6E, PER1, FLNC, ATIC, ZNRF4, SUGP2, WWC1, GBE1, ANGPT2, IGFBP6, TUBB4B, CEP350, UBA2, TRIM3, ALDH1A3, PTN, UPK3A, IFRD1, SYNM,
SEMA6A, TMCC1, NXF1, UBE2C, VGF, BCAS1, NFIB, EIF3C, CDC42, TFAP2A, FSCN1, SLC39A6, ASXL1, CDK2, KIF21B, MCFD2, CIB1, RIT1, NGFR, TSC22D3, SMG1, EIF3B, ZMYND11, MBOAT7, H2AX,
CCND3, FAM91A1, VTI1B, FYN, ASNS, RBM4, CD151, BCAM, LPO, PDCD6, FAM20B, KIAA0232, RANBP2, EXOSC2, HNRNPA1, HOXC4, SEPTIN2, RRAS2, MTDH, FAAH, ELK1, EPOR, PTPRU, ZC3H4, IGFBP2,
KDM5A, ACTR2, PIK3R1, UBE2L3, EIF1AX, PPM1B, HAUS3, FAM114A1, IL6R, BCL6, CBLB, USP7, RPL18A, FSTL3, PLIN2, IL1R1, DNAJA1, ANK3, POLR2J, TARS1, PLPP3, PTPRN2, MTA1, ZNF135, DDX42,
ZNF117, SPAG9, ATP8A1, TNNT1, PTPRK, LMO4, KDM2A, STIP1, ERAL1, TSLIG3A, HIPK1, ADAR, CHUK, RRAGA, TIMP3, TEP1, FGF3, PTCH1, NFIL3, PPP6R1, HSPA4, MKNK2, EXT1, BPTF, SERINC1,
SRPK2, PLSCR1, PAPOLA, IER3, CACTIN, IDH3G, IMPA1, CLDN5, GRB2, EFNA2, PECAM1, ADD1, UGT2B15, TSFM, BRD8, HNRNPAB, TCF20, CHST3, PCMT1, LAMB2, CA12, SLC25A1, CNN1, TKT, TP53BP1,
ELOB, ARRB2, AUH, TEX28, SGTA, KMT2A, PALM2AKAP2, TNPO3, ACTG2, SSH1, APBB1, CPSF4, KHDRBS3, SLC4A7, STARD3, HIPK3, DTNA, C17orf75, CASP8, NEDD8, ITGA6, POLG, PIGB, REEP1, PYGB,
XPO1, NFAT5, KDM3A, ZMYND8, ATP2B1, MAPT, PSEN2, AKAP17A, BBX, PGK1, DES, DNAJC8, TNRC6B, SULT1A1, COX4I1, AK4, AKAP9, PDLIM4, PPP1R3D, PIBF1, POLR3D, GCAT, MED13L, SLC7A5, GDI2,
DNAJC7, GABARAPL2, STX10, NT5C2, LLGL2, VCAN, MACROH2A1, ZNF592, CST3, UGP2, CXCR2, DDX3X, DSTN, TYRO3, RERE, RPP14, CIRBP, CLASRP, SORBS3, R3HCC1, ACAA1, OS9, EPS8, EPS15, HNRNPC,
TIMM17B, IGF1R, XRCC6, AL353715.1, ZNF160, CDIPT, MPHOSPH6, CTNNB1, CLSTN1, GREB1, TARBP1, SMC1A, TRIO, RBBP8, UBN1, CEBPD, PARK7, NFATC2IP, HRAS, FEZ2, CAMSAP2, MSI1, FASTK, RPA2, IMPDH2,
ST7, PCOLCE, PSME2, MACF1, IL23A, HP, WSB1, ATG12, BTG2, NCK2, GFUS, TFPI, ENTPD4, ELN, CYP2A13, FBXW11, MAP2K2, CAPNS1, VEZF1, UBA1, NONO, AHCYL1, ZC3HAV1, EIF4G1, RRAS,
UFL1, ASCC2, LRRFIP1, G0S2, TPX2, PPP1R7, ATM, KRT33A, NBEAL2, MAST3, ITPK1, SLC35E2A, TPI1, PTPN11, SF3B2, PBX1, RAD23A, AMPD2, SKP1, G3BP1, COL16A1, P4HA1, STAT2, PRKAB2, GTF2E2,
FHL1, RAB1A, HIRA, ESR2, SRPK1, FBXO7, MTF2, PRPF19, CEP68, LRP6, SLC35A3, ARPC2, HDAC1, LYN, RRAGD, RPS6KA3, MARF1, DTYMK, CLEC3B, GRK5, SIK3, AGPAT1, TRAM1, TOMM70, LPIN1,
NBN, PACS2, PKP3, TUBGCP4, GOLGA4, NAGLU, KLHL9, MAOB, CBX1, U2AF1, LMOD1, MLXIP, SMURF2, AKAP11, RCE1, GPRC5A, UBE3C, UBR4, MTHFD2, TNFAIP8, AXIN1, IDS, CCNT1, CCKAR, GAA,
TUBA1B, FGFR1, GOLGA2, PPT1, SHMT1, HBD, PCGF2, TMPRSS6, SLC16A6, PAX8, BRD3, BRD2, DYNLL1, VDAC2, BANF1, EIF3K, AOPEP, DDX6, TOP3B, GABARAP, SEC24A, DUSP8, TOMM20, PCP4, MED1,
RHOA, CYP4F2, KLK11, BMP2K, KARS1, KBTBD2, EFNB1, IVL, RCOR1, MATN2, NUTF2, AHDC1, WNT4, SRSF6, TPM2, ATRIP, TNP1, HNRNPUL1, ZYX, IGFBP4, ASGR2, RPL5, PKN2, YY1, COX11,
BICD1, LILRB3, SPTSSA, EI24, SMAD5, CEBPZ, CKAP4, NIPBL, NEFH, KLHL20, STC1, GRK3, DENND4B, RMND5A, DNAJC16, PCLO, PHGDH, KRT17, ADM, ERBB2, LARP4B, PIP5K1C, GNB2, SLC31A1, EZH1,
TCTA, VDAC1, DHCR7, EDNRA, SPP1, RASA1, EEIG1, KDSR, GLB1L2, PFN2, ACKR2, ATP1B3, ATP6V1B1, HCRT, ATP6V1C1, AASDHPPT, SLC5A6, MAX, ZNF143, NALF2, HMGN4, MAP2K3, PRKAR1A, LOX, PDIA4,
N4BP2L1, MTMR6, HIF1A, ILK, TNPO1, ANKRD12, CHRND, CSRP1, BNIP3, RP11-368J21.2, PPP2CA, AANAT, COL7A1, TMEM87A, PBXIP1, TMT1A, TPM1, MYH11, KAT8, HSP90AA1, SLC25A6, LARP1, TERF1, POM121, UBXN2B,
WDR82, SMAD1, DAD1, PURA, MOAP1, COPS7A, RDX, MSH6, AR, PRPSAP1, POU2F1, ILRUN, ITGAV, DUSP3, RPS6KA1, IQGAP2, TULP3, MAPRE1, PTGDS, SLC6A7, UBQLN2, SEC23A, S100A8, TCF12, CAPN2,
MPPE1, TOPORS, IL6ST, RAD23B, MRC2, RAB11FIP5, MIA2, MVD, STAT3, URM1, HPRT1, DIDO1, HBA1, MXRA5, TAF1, MTFR1, PFN1, RBCK1, SIVA1, COA1, RTN4, ACTA1, ABCC5, CLIC1, KLF10,
ECI1, RAB4A, HYAL2, NKX2-1, CHST15, PGA3, USP8, RAB3GAP1, RALA, TMEM97, CASP10, RUNDC3B, PTEN, MYL9, CCND2, SGSH, NDUFS3, WNK1, CLTB, AURKA, CBX6, ALG8, GP1BB, CRYBG1, PNN,
TENT4A, UBFD1, TCF3, JOSD1, CYP2A7, CDKN2D, TRMT1, SLC20A2, PFDN5, DYNLT3, PPP1R12B, STXBP3, CASP6, KRT10, SOD1, PDLIM5, CDH3, ZFTRAF1, SEC14L1, TPP1, POU4F1, KRIT1, H2AZ2, HBB, RUSC1,
GRAMD4, PTDSS1, ALAS2, AP2B1, COPA, POLD4, CITED2, BACH1, INSR
